# AURAPTENE

Organism: Homo sapiens
Source: Probes & Drugs

Targets (63):
- NDUFAF2 (NADH:ubiquinone oxidoreductase complex assembly factor 2): cellular pActivity 4.86
- NDUFS6 (NADH:ubiquinone oxidoreductase subunit S6): cellular pActivity 4.86
- NDUFA13 (NADH:ubiquinone oxidoreductase subunit A13): cellular pActivity 4.86
- COXFA4 (cytochrome c oxidase associated subunit FA4): cellular pActivity 4.86
- NDUFC2 (NADH:ubiquinone oxidoreductase subunit C2): cellular pActivity 4.86
- MTNR1A (melatonin receptor 1A): biochemical pActivity 5.72
- NDUFAF1 (NADH:ubiquinone oxidoreductase complex assembly factor 1): cellular pActivity 4.86
- MT-ND3 (mitochondrially encoded NADH dehydrogenase 3): cellular pActivity 4.86
- MT-ND1 (mitochondrially encoded NADH dehydrogenase 1): cellular pActivity 4.86
- COXFA4L2 (cytochrome c oxidase hypoxia associated subunit FA4L2): cellular pActivity 4.86
- NDUFC1 (NADH:ubiquinone oxidoreductase subunit C1): cellular pActivity 4.86
- MT-ND4L (mitochondrially encoded NADH 4L dehydrogenase): cellular pActivity 4.86
- NDUFA2 (NADH:ubiquinone oxidoreductase subunit A2): cellular pActivity 4.86
- NDUFA1 (NADH:ubiquinone oxidoreductase subunit A1): cellular pActivity 4.86
- NDUFA5 (NADH:ubiquinone oxidoreductase subunit A5): cellular pActivity 4.86
- NDUFA6 (NADH:ubiquinone oxidoreductase subunit A6): cellular pActivity 4.86
- NDUFB9 (NADH:ubiquinone oxidoreductase subunit B9): cellular pActivity 4.86
- NDUFS5 (NADH:ubiquinone oxidoreductase subunit S5): cellular pActivity 4.86
- MT-ND2 (mitochondrially encoded NADH dehydrogenase 2): cellular pActivity 4.86
- NDUFS2 (NADH:ubiquinone oxidoreductase core subunit S2): cellular pActivity 4.86
- NDUFB8 (NADH:ubiquinone oxidoreductase subunit B8): cellular pActivity 4.86
- NDUFB6 (NADH:ubiquinone oxidoreductase subunit B6): cellular pActivity 4.86
- NDUFA9 (NADH:ubiquinone oxidoreductase subunit A9): cellular pActivity 4.86
- GLA (galactosidase alpha): biochemical pActivity 4.85
- HPGD (15-hydroxyprostaglandin dehydrogenase): biochemical pActivity 4.47
- NDUFS8 (NADH:ubiquinone oxidoreductase core subunit S8): cellular pActivity 4.86
- RORC (RAR related orphan receptor C): biochemical pActivity 5.15
- NDUFA11 (NADH:ubiquinone oxidoreductase subunit A11): cellular pActivity 4.86
- ALDH1A1 (aldehyde dehydrogenase 1 family member A1): biochemical pActivity 4.47
- NDUFB3 (NADH:ubiquinone oxidoreductase subunit B3): cellular pActivity 4.86
- NDUFB2 (NADH:ubiquinone oxidoreductase subunit B2): cellular pActivity 4.86
- NDUFB1 (NADH:ubiquinone oxidoreductase subunit B1): cellular pActivity 4.86
- NDUFS7 (NADH:ubiquinone oxidoreductase core subunit S7): cellular pActivity 4.86
- NDUFB10 (NADH:ubiquinone oxidoreductase subunit B10): cellular pActivity 4.86
- MT-ND6 (mitochondrially encoded NADH dehydrogenase 6): cellular pActivity 4.86
- NDUFS3 (NADH:ubiquinone oxidoreductase core subunit S3): cellular pActivity 4.86
- NDUFA7 (NADH:ubiquinone oxidoreductase subunit A7): cellular pActivity 4.86
- CYP3A4 (cytochrome P450 family 3 subfamily A member 4): biochemical pActivity 4.4
- NDUFA3 (NADH:ubiquinone oxidoreductase subunit A3): cellular pActivity 4.86
- ALOX15 (arachidonate 15-lipoxygenase): biochemical pActivity 4.62
- NDUFAF3 (NADH:ubiquinone oxidoreductase complex assembly factor 3): cellular pActivity 4.86
- MT-ND4 (mitochondrially encoded NADH dehydrogenase 4): cellular pActivity 4.86
- MAPT (microtubule associated protein tau): biochemical pActivity 4.9
- NDUFA12 (NADH:ubiquinone oxidoreductase subunit A12): cellular pActivity 4.86
- NDUFB7 (NADH:ubiquinone oxidoreductase subunit B7): cellular pActivity 4.86
- NDUFAB1 (NADH:ubiquinone oxidoreductase subunit AB1): cellular pActivity 4.86
- NDUFS1 (NADH:ubiquinone oxidoreductase core subunit S1): cellular pActivity 4.86
- ATM (ATM serine/threonine kinase): biochemical pActivity 4.65
- NDUFV2 (NADH:ubiquinone oxidoreductase core subunit V2): cellular pActivity 4.86
- MT-ND5 (mitochondrially encoded NADH dehydrogenase 5): cellular pActivity 4.86
- NDUFA8 (NADH:ubiquinone oxidoreductase subunit A8): cellular pActivity 4.86
- NDUFV3 (NADH:ubiquinone oxidoreductase subunit V3): cellular pActivity 4.86
- NDUFA10 (NADH:ubiquinone oxidoreductase subunit A10): cellular pActivity 4.86
- NDUFS4 (NADH:ubiquinone oxidoreductase subunit S4): cellular pActivity 4.86
- KDM4E (lysine demethylase 4E): biochemical pActivity 4.5
- TDP1 (tyrosyl-DNA phosphodiesterase 1): biochemical pActivity 4.58
- NDUFB11 (NADH:ubiquinone oxidoreductase subunit B11): cellular pActivity 4.86
- HSD17B10 (hydroxysteroid 17-beta dehydrogenase 10): biochemical pActivity 4.5
- NDUFV1 (NADH:ubiquinone oxidoreductase core subunit V1): cellular pActivity 4.86
- NDUFAF4 (NADH:ubiquinone oxidoreductase complex assembly factor 4): cellular pActivity 4.86
- NDUFB5 (NADH:ubiquinone oxidoreductase subunit B5): cellular pActivity 4.86
- MAOA (monoamine oxidase A): biochemical pActivity 10.46
- NDUFB4 (NADH:ubiquinone oxidoreductase subunit B4): cellular pActivity 4.86
